Organism: Bos taurus
Source: Gene Ontology annotations
Aspect: biological process
Evidence codes: IEA electronic annotation; ISS sequence or structural similarity

Genes annotated directly (1):
- ARL6IP5 (ADP ribosylation factor like GTPase 6 interacting protein 5): involved in, ISS; IEA

GO term: negative regulation of L-glutamate import across plasma membrane
Any process that stops, prevents or reduces the frequency, rate or extent of L-glutamate import into a cell.
Identifier: GO:0002037
Synonyms: down regulation of L-glutamate import; down-regulation of L-glutamate import; downregulation of L-glutamate import
Parent terms: is a regulation of L-glutamate import across plasma membrane; is a negative regulation of organic acid transport; is a negative regulation of transmembrane transport; is a negative regulation of amino acid transport
Regulates: negatively regulates L-glutamate import across plasma membrane
